WAY-310686
Homo sapiens, Probes & Drugs

Targets (6):
- S1PR2 (sphingosine-1-phosphate receptor 2): biochemical pActivity 5.87
- HIF1A (hypoxia inducible factor 1 subunit alpha): biochemical pActivity 5.0
- RORC (RAR related orphan receptor C): biochemical pActivity 4.6
- LMNA (lamin A/C): biochemical pActivity 4.45
- NPSR1 (neuropeptide S receptor 1): biochemical pActivity 4.9
- KDM4E (lysine demethylase 4E): biochemical pActivity 4.5
